Organism: Mus musculus
Source: Alliance of Genome Resources disease annotations
Evidence codes: TAS traceable author statement

Associated genes (1):
- Ssu2 (ssu-2 homolog): implicated, TAS (Ssu2<tm1.1Xmx>) PMID:27680507

Further genes annotated to more specific terms (3):
Dspp Smoc2 Vps4b

Disease: dentin dysplasia
A teeth hard tissue disease characterized by presence of normal enamel but atypical dentin with abnormal pulpal morphology.
Identifier: DOID:701
Synonyms: anomalous dysplasia of dentin; dentinal dysplasia; dentin dysplasias
Parent terms: is a teeth hard tissue disease; is a Tooth Abnormalities
Child terms with annotated genes: dentin dysplasia type IA (1); dentin dysplasia type IB (1); dentin dysplasia type IC (1); dentin dysplasia type II (1)
